GO term: axis elongation
Species: Sus scrofa
Database: Gene Ontology annotations
Description: The developmental growth that results in the elongation of a line that defines polarity or symmetry in an anatomical structure.
Identifier: GO:0003401
Parent terms: is a developmental growth involved in morphogenesis
Child terms with annotated genes: branch elongation of an epithelium (2)
Aspect: biological process
Evidence codes: IEA electronic annotation

Genes annotated directly (2):
- NKD1 (NKD inhibitor of WNT signaling pathway 1): involved in, IEA
- PRICKLE1 (prickle planar cell polarity protein 1): involved in, IEA

Further genes annotated to more specific terms (2):
FGF1, SOX9
